Compounds and their targets, Probes & Drugs
Organism: Homo sapiens
Each line gives the genes, then the name.

CTSS (biochemical pActivity 4.55); CTSK (biochemical pActivity 5.3) -> PD138367
CTSS (biochemical pActivity 4.89); PSMB5 (biochemical pActivity 5.48) -> Cbz-Ile-MetO2-Ala-LeuVSMe
CTSS (biochemical pActivity 5.39); CTSK (biochemical pActivity 5.24); CTSL (biochemical pActivity 5.31) -> PD187040
CTSS (biochemical pActivity 5.54) -> PD182702
CTSS (biochemical pActivity 5.6); CTSL (biochemical pActivity 4.6) -> PD186796
CTSS (biochemical pActivity 5.66); CTSL (biochemical pActivity 4.48) -> PD138356
CTSS (biochemical pActivity 5.77); CTSK (biochemical pActivity 4.05); CTSL (biochemical pActivity 4.54) -> PD120356
CTSS (biochemical pActivity 5.8); CTSB (biochemical pActivity 7.91); CTSL (biochemical pActivity 5.85) -> PD129563
CTSS (biochemical pActivity 5.96); CTSK (biochemical pActivity 6.74) -> PD182328
CTSS (biochemical pActivity 5.97) -> PD186731
CTSS (biochemical pActivity 6.11); CTSL (biochemical pActivity 6.33); CTSK (biochemical pActivity 5.48) -> PD138371
CTSS (biochemical pActivity 6.26); CTSK (biochemical pActivity 5.9); CTSL (biochemical pActivity 4.72) -> PD138354
CTSS (biochemical pActivity 6.34); CTSK (inhibitor; covalent) -> PD195166
CTSS (biochemical pActivity 6.5); CTSL (biochemical pActivity 6.06); CTSB (biochemical pActivity 4.43) -> PD169002
CTSS (biochemical pActivity 6.7); CTSB (biochemical pActivity 5.41) -> PD138325
CTSS (biochemical pActivity 6.75); CTSK (biochemical pActivity 7.47); CTSL (biochemical pActivity 5.33) -> PD138334
CTSS (biochemical pActivity 6.84); CTSK (biochemical pActivity 7.42) -> PD175027
CTSS (biochemical pActivity 6.85); CTSL (biochemical pActivity 6.03); CTSK (biochemical pActivity 8.54) -> PD138332
CTSS (biochemical pActivity 7.0) -> JNJ-10329670
CTSS (biochemical pActivity 7.21); CTSB (biochemical pActivity 5.27) -> PD138327
CTSS (biochemical pActivity 7.21); CTSB (biochemical pActivity 5.29) -> PD138329
CTSS (biochemical pActivity 7.22); CTSB (biochemical pActivity 5.19) -> PD138328
CTSS (biochemical pActivity 7.35); CTSB (biochemical pActivity 4.62) -> PD138330
CTSS (biochemical pActivity 7.48); REP (biochemical pActivity 8.61); CTSK (biochemical pActivity 7.68) -> Ibuzatrelvir
CTSS (biochemical pActivity 7.54) -> PD004964
CTSS (biochemical pActivity 7.58) -> PD082887
CTSS (biochemical pActivity 7.75) -> PD084229
CTSS (biochemical pActivity 7.89) -> PD082913
CTSS (biochemical pActivity 8.11) -> LY3000328
CTSS (biochemical pActivity 8.28); CTSK (inhibitor; covalent; biochemical pActivity 9.08); CTSL (biochemical pActivity 6.48) -> PD008400
CTSS (biochemical pActivity 8.4) -> PD084868
CTSS (biochemical pActivity 8.52) -> PD081833
CTSS (biochemical pActivity 8.66) -> PD129536
CTSS (biochemical pActivity 8.68) -> MIV-247
CTSS (biochemical pActivity 8.7); CTSB (biochemical pActivity 5.15); CTSL (biochemical pActivity 4.77) -> PD085160
CTSS (biochemical pActivity 9.0); CTSB (biochemical pActivity 4.32); CTSL (biochemical pActivity 4.53) -> PD082608
CTSS (biochemical pActivity 9.0); CTSL (biochemical pActivity 5.39); CTSB (biochemical pActivity 4.88) -> PD081609
CTSS (biochemical pActivity 9.05) -> PD084216
CTSS (biochemical pActivity 9.1); CTSL (biochemical pActivity 5.17); CTSB (biochemical pActivity 4.45) -> PD083692
CTSS (biochemical pActivity 9.3) -> PD082227
